GO term: nucleoside salvage
Species: Pseudomonas aeruginosa PAO1
Database: Gene Ontology annotations
Description: Any process which produces a nucleotide, a nucleobase linked to either beta-D-ribofuranose (ribonucleoside) or 2-deoxy-beta-D-ribofuranose (a deoxyribonucleotide), from derivatives of it without de novo synthesis.
Identifier: GO:0043174
Parent terms: is a nucleoside biosynthetic process; is a metabolic compound salvage
Child terms with annotated genes: purine ribonucleoside salvage (1)
Aspect: biological process
Evidence codes: IEA electronic annotation

Genes annotated directly (1):
- PA0013 (hypothetical protein): involved in, IEA

Further genes annotated to more specific terms (1):
- PA3004 (S-methyl-5'-thioinosine phosphorylase)
